# protein quality control for misfolded or incompletely synthesized proteins

Organism: Mus musculus
Source: Gene Ontology annotations
Aspect: biological process
Evidence codes: IBA biological aspect of ancestor; IEA electronic annotation; IMP mutant phenotype; ISA sequence alignment; ISO sequence orthology; ISS sequence or structural similarity

The chemical reactions and pathways resulting in the breakdown of misfolded or attenuated proteins.

Genes annotated directly (15):
- Lonrf2 (LON peptidase N-terminal domain and ring finger 2): acts upstream of or within, IMP PMID:37474791 | involved in, IBA
- Zswim8 (zinc finger SWIM-type containing 8): involved in, ISO
- Lonp1 (lon peptidase 1, mitochondrial): involved in, IEA; IBA
- Yme1l1 (YME1-like 1 (S. cerevisiae)): involved in, ISS; IBA; IEA; ISO
- Stub1 (STIP1 homology and U-Box containing protein 1): involved in, IMP PMID:21855799; IBA; IEA; ISO
- Hdac6 (histone deacetylase 6): involved in, IEA; ISO
- Oma1 (OMA1 zinc metallopeptidase): involved in, IBA; IEA; ISO
- Ubr4 (ubiquitin protein ligase E3 component n-recognin 4): involved in, IEA; ISO
- Ube2w (ubiquitin-conjugating enzyme E2W (putative)): involved in, IMP PMID:21855799
- Cul3 (cullin 3): acts upstream of or within, ISO
- Clpp (caseinolytic mitochondrial matrix peptidase proteolytic subunit): acts upstream of or within, ISA PMID:10754102 | involved in, IBA
- Ankzf1 (ankyrin repeat and zinc finger domain containing 1): involved in, ISS; ISO
- Atxn3 (ataxin 3): involved in, IMP PMID:21855799; IBA
- Lonp2 (lon peptidase 2, peroxisomal): involved in, IEA
- Saysd1 (SAYSVFN motif domain containing 1): involved in, ISS; IBA; IEA; ISO

Genes annotated directly: involved in, ISS; IEA; ISO (4):
- Fbxl17 (F-box and leucine-rich repeat protein 17)
- Irgq (immunity-related GTPase family, Q)
- Zer1 (zyg-11 related, cell cycle regulator)
- Zyg11b (zyg-ll family member B, cell cycle regulator)

Further genes annotated to more specific terms (13):
- Afg1l (AFG1 like ATPase)
- Afg3l2 (AFG3-like AAA ATPase 2)
- Akirin2 (akirin 2)
- Klhl15 (kelch-like 15)
- Ncoa3 (nuclear receptor coactivator 3)
- Oxa1l (oxidase assembly 1-like)
- Proca1 (protein interacting with cyclin A1)
- Rara (retinoic acid receptor, alpha)
- Rnf126 (ring finger protein 126)
- Rxra (retinoid X receptor alpha)
- Tmem126a (transmembrane protein 126A)
- Ubr5 (ubiquitin protein ligase E3 component n-recognin 5)
- Vcp (valosin containing protein)

Identifier: GO:0006515
Synonyms: degradation of misfolded or incompletely synthesized proteins; misfolded or incompletely synthesized protein breakdown; misfolded or incompletely synthesized protein catabolic process; misfolded or incompletely synthesized protein catabolism; misfolded or incompletely synthesized protein degradation; protein quality control (PQC)
Parent terms: is a protein catabolic process
Child terms with annotated genes: nuclear protein quality control by the ubiquitin-proteasome system (7); cytoplasm protein quality control (4); mitochondrial protein quality control (5)
